DrugBank Drug Targets
Organism: Homo sapiens
Source: Harmonizome
Sets of proteins targeted by drugs by manual literature curation

## 3-ETHYL-2-(4-HYDROXYPHENYL)-2H-INDAZOL-5-OL
Genes: ESR1, NCOA2

## (3aS)-3a-hydroxy-7-methyl-1-phenyl-1,2,3,3a-tetrahydro-4H-pyrrolo[2,3-b]quinolin-4-one
Genes: MYH14

## CNS-5161
Genes: GRIN1

## 2-[5-Hydroxy-3-Methyl-1-(2-Methyl-4-Sulfo-Phenyl)-1h-Pyrazol-4-Ylazo]-4-Sulfo-Benzoic Acid
Genes: ATIC

## Alpha-Linolenic Acid
A linolenic acid with cis-double bonds at positions 9, 12 and 15. Shown to have an antithrombotic effect. (Chemical Entities of Biological Interest Ontology, CHEBI_27432)
Genes: ELOVL4, FABP7, FADS1, FADS2, SLC8A1, TRPV1

## (4-{4-[(TERT-BUTOXYCARBONYL)AMINO]-2,2-BIS(ETHOXYCARBONYL)BUTYL}PHENYL)SULFAMIC ACID
Genes: PTPRB

## N~2~,N~2~-DIMETHYL-N~1~-(6-OXO-5,6-DIHYDROPHENANTHRIDIN-2-YL)GLYCINAMIDE
Genes: EEF2, PARP15, PARP3

## (4-fluorophenyl)(pyridin-4-yl)methanone
Genes: LTA4H

## Heme C
The cyclic tetrapyrrole anion that is ferroheme c protonated to pH 7.3. (Chemical Entities of Biological Interest Ontology, CHEBI_61717)
Genes: CYCS, CYP2C9

## 3-({[(3S)-3,4-dihydroxybutyl]oxy}amino)-1H,2'H-2,3'-biindol-2'-one
Genes: CAMK4, GSK3B

## 6-Fluoro-2-(2'-Fluoro-1,1'-Biphenyl-4-Yl)-3-Methylquinoline-4-Carboxylic Acid
Genes: DHODH

## (1S)-1-{[(4'-METHOXY-1,1'-BIPHENYL-4-YL)SULFONYL]AMINO}-2-METHYLPROPYLPHOSPHONIC ACID
Genes: MMP8

## 7-[(3-CHLOROBENZYL)OXY]-2-OXO-2H-CHROMENE-4-CARBALDEHYDE
Genes: MAOB

## [2,4,6-Triisopropyl-Phenylsulfonyl-L-[3-Amidino-Phenylalanine]]-Piperazine-N'-Beta-Alanine
Genes: PLAU

## 8-(2,5-Dimethoxy-Benzyl)-2-Fluoro-9h-Purin-6-Ylamine
Genes: HSP90AA1

## Adenosine-5'-Diphosphate-2',3'-Vanadate
Genes: PAPSS1

## Heptulose-2-Phosphate
Genes: PYGM

## Insulin Aspart
Genes: INSR

## (6S)-2-amino-6-(3'-methoxybiphenyl-3-yl)-3,6-dimethyl-5,6-dihydropyrimidin-4(3H)-one
Genes: BACE1

## 4-[(7-OXO-7H-THIAZOLO[5,4-E]INDOL-8-YLMETHYL)-AMINO]-N-PYRIDIN-2-YL-BENZENESULFONAMIDE
A thiazoloindole that has formula C21H15N5O3S2. (Chemical Entities of Biological Interest Ontology, CHEBI_39530)
Genes: CCNA2

## (5S,8R,9S,10S,13R,14S,17S)-13-{2-[(3,5-DIFLUOROBENZYL)OXY]ETHYL}-17-HYDROXY-10-METHYLHEXADECAHYDRO-3H-CYCLOPENTA[A]PHENANTHREN-3-ONE
Genes: AR

## Tert-Butyl(1s)-1-Cyclohexyl-2-Oxoethylcarbamate
Genes: CTSK

## N-[1-(AMINOMETHYL)CYCLOPROPYL]-3-(MORPHOLIN-4-YLSULFONYL)-N~2~-[(1S)-2,2,2-TRIFLUORO-1-(4-FLUOROPHENYL)ETHYL]-L-ALANINAMIDE
A morpholine that has formula C19H26F4N4O4S. (Chemical Entities of Biological Interest Ontology, CHEBI_41259)
Genes: CTSS

## 4-Carbamoyl-4-{[6-(Difluoro-Phosphono-Methyl)-Naphthalene-2-Carbonyl]-Amino}-Butyric Acid
Genes: PTPN1

## 1-(2-{[(6-AMINO-2-METHYLPYRIDIN-3-YL)METHYL]AMINO}ETHYL)-6-CHLORO-3-[(2,2-DIFLUORO-2-PYRIDIN-2-YLETHYL)AMINO]-1,4-DIHYDROPYRAZIN-2-OL
An aminopyridine that has formula C20H30ClF2N7O. (Chemical Entities of Biological Interest Ontology, CHEBI_47284)
Genes: F2

## N-Acetyl-Serine
Genes: F13A1

## N1-(2-AMINO-4-METHYLPENTYL)OCTAHYDRO-PYRROLO[1,2-A] PYRIMIDINE
Genes: ATP5F1A, ATP5F1B, ATP5F1C

## Alpha,Beta-Methyleneadenosine-5'-Triphosphate
Genes: NMNAT3

## [4-amino-2-(tert-butylamino)-1,3-thiazol-5-yl](phenyl)methanone
Genes: CHEK1

## N-(4-OXO-5,6,7,8-TETRAHYDRO-4H-[1,3]THIAZOLO[5,4-C]AZEPIN-2-YL)ACETAMIDE
Genes: CHEK1

